Organism: Homo sapiens
Source: ChEA3 tissue library, retina
Content: genes co-expressed with the factor in samples of this tissue

Co-expressed genes (300):
GTF3C4, TSSK4, FBXW2, RCOR1, DORIP1, GPR135, NRAS, PRPF40A, PDS5A, PRPF39, PRKCI, ZC3H11A, CAPRIN1, EXOC5, AMMECR1L, RC3H2, SIKE1, WDR26, SMC5, VCPKMT, NOL8, SOS2, TIPRL, PPP4R3A, MAP4K5,
TMEM181, ZNF354A, YY1, RNF214, SH3GLB1, NUFIP1, SYNCRIP, MFN1, GOPC, EXTL2, MOB1B, PRPF38B, UBE2D1, WTAP, SIRT1, PANX1, AP3S1, PPP4R2, SKIC3, TENT2, KHNYN, UBTD2, WASHC4, CCDC50, ATG12,
PKN2, TFAM, RPAP3, FCHO2, ANKRD50, CEPT1, ZNF770, MED23, PTPN12, ZRANB2, SET, RP11-488L18.4, RAD23B, PTGES3, CIBAR1, PPIL4, CSDE1, STX2, TMX3, SCYL2, EIF4G3, DNAJC13, SMAD5, UBA6, PIGF,
PIGCP1, MAPK1IP1L, SRSF10, NCBP2, TNKS2, RAD17, GTF2A1, AGFG1, PPWD1, PAK2, MAP4K4, SOCS6, EEF1A1, NAP1L1, FNBP4, VHL, CCAR1, SRSF11, WDR36, MAP3K7, DDX46, KHDRBS1, BICD1, TEX21P, OXSR1,
SPIN1, DZIP1, ADAM10, SUDS3, TIAL1, CALM2P2, BAZ1A, SP3, CNOT6, TRIT1, SUMO1, ZDHHC20, SLC25A36, KLHL20, TCERG1, WDR75, TBC1D5, ZFC3H1, HNRNPC, MTMR2, LRRC40, RBPJ, CGGBP1, RFXAP, CELF1,
ZNF664, TUT7, RBM25, PRRC1, TP53INP1, PDXDC2P, POLR2D, CHUK, SEPTIN2, YWHAZ, SFXN1, CDC23, CRIPT, ZMYM1, SREK1, PCID2, SCFD1, NEMF, NECTIN3, TMEM123, RPE, CCNL1, SINHCAF, TGFBR1, NCBP1,
ZNF137P, CWC27, MYSM1, APAF1, ZBTB26, FBXO30, CNOT9, ZFP69, CHD8, SP1, ZFR, LMAN1, PBRM1, SMN2, TRMT1L, BIRC2, XRCC5, RP11-611O2.3, AP4E1, DHX15, IFT80, TSN, USP24, METAP1, KPNA1,
BUD13, RYK, PLAA, ANKIB1, ZNF655, UBP1, PHF6, TMX1, MIS18BP1, ANKRD49, RP11-589M4.4, PCNX4, FAM13B, G3BP1, SUPT20H, SLC71A1, SMARCAD1, MTMR6, LL22NC03-80A10.6, DYNC1LI2, DCAF12, U2SURP, C1orf174, MOB1A, TEAD1,
FOXN2, C5orf24, YTHDC2, MEX3B, TDP2, AADAT, CCDC112, PHF20L1, AC005517.3, CASP6, FBXO5, YEATS2, AP1AR, PMS1, RB1CC1, CDKN2AIP, CCT6A2P, AGPS, HDAC2, SNX16, HNRNPK, FAM76B, UBE2E1, NSD3, PTPN21,
UBE2K, FAR1, ZMYM4, HNRNPR, HP1BP3, SMARCA5, ZNF281, ANKRD10, ZFP69B, DNAAF2, USP32P3, AGAP6, CCNT2, BCLAF1, ZBTB39, CCDC14, MARCHF6, STARD4, METAP1D, SDAD1, YME1L1, RP11-397J20.1, UBE2D3, PRDM10, AFF4,
SKIL, PPP2R2A, LUC7L2, MTF2, SUPT16H, REST, RGS17, POLG2, ZNF697, SASS6, CYP2R1, NDUFAF7, NUDT5, RNF138, MAT2A, ALKBH1, CTD-2083E4.5, GTF2H2C, UBXN7, MRPL19, CEP85L, RBBP4, GPBP1L1, RP11-89K11.1, FXR1,
CCP110, ZNF827, YWHAG, FBXO11, PIBF1, SETD5, GSK3B, SMG1P2, TRA2A, POLE2, KLHL23, CCNJ, IPO7, C14orf39, RP9, OSTCP1, HMGN4, OBI1, UBE2J1, ZKSCAN8P1, GMCL1, SNAPC3, ACIN1, ENAH, ARL5B

Transcription factor: ZBTB1 (zinc finger and BTB domain containing 1)
